microRNA set: mir-7857
Organism: Sus scrofa
Source: miEAA, miRBase Family precursor

microRNAs (1):
- ssc-mir-7857
